Organism: Homo sapiens
Source: Harmonizome dataset GO Biological Process Annotations 2015
Set type: biological process

Genes (8):
S100A10, ANXA2, CAV1, EMP2, CAV3, PACSIN2, CAV2, RFTN1

Set: membrane raft assembly
The aggregation, arrangement and bonding together of a set of components to form a membrane raft, a small (10-200 nm), heterogeneous, highly dynamic, sterol- and sphingolipid-enriched membrane domains that compartmentalizes cellular processes. (Gene Ontology, GO_0001765)
Link: http://amigo.geneontology.org/amigo/term/GO:0001765
